Relations of Homo sapiens MAN2A2 in MSigDB transcription factor motif sets, through Pathway Commons

MAN2A2 has its expression controlled by EGR1; EGR2; EGR3; EGR4; MAX; MYC; SP1.